# Golgi medial cisterna

Organism: Danio rerio
Source: Gene Ontology annotations
Aspect: cellular component
Evidence codes: IBA biological aspect of ancestor; ISS sequence or structural similarity

The middle Golgi cisterna (or cisternae).

Genes annotated directly (2):
- gosr1 (golgi SNAP receptor complex member 1): is active in, IBA
- yipf6 (Yip1 domain family, member 6): located in, ISS

Identifier: GO:0005797
Synonyms: Golgi apparatus medial cisterna
Parent terms: is a Golgi cisterna
